Organism: Caenorhabditis elegans
Source: WormEnrichr library GO Cellular Component 2018
Set type: genes annotated to a Gene Ontology cellular component

Genes (9):
- lmp-1 (LAMP family protein lmp-1)
- memb-1 (Golgi SNAP receptor complex member 2 homolog memb-1)
- memb-2 (Golgi SNAP receptor complex member 2)
- rab-7 (Ras-related protein Rab-7a)
- sorf-1 (Suppressor of organelle fusion 1)
- sorf-2 (Suppressor of organelle fusion 2)
- T23D8.3 (Protein LTV1 homolog)
- vps-36 (Vacuolar protein-sorting-associated protein 36)
- vti-1 (t-SNARE coiled-coil homology domain-containing protein)

Set: late endosome membrane (GO:0031902)
